Relations of Homo sapiens CCDC144NL in curated interaction databases, through Pathway Commons

CCDC144NL interacts with APP (BioGRID) [PMID 21832049].